Organism: Rattus norvegicus
Source: Gene Ontology annotations
Aspect: biological process
Evidence codes: ISO sequence orthology

Genes annotated directly (1):
- Arf1 (ARF GTPase 1): involved in, ISO

GO term: mitotic cleavage furrow ingression
Advancement of the mitotic cleavage furrow from the outside of the cell inward towards the center of the cell. The cleavage furrow acts as a 'purse string' which draws tight to separate daughter cells during mitotic cytokinesis and partition the cytoplasm between the two daughter cells. The furrow ingresses until a cytoplasmic bridge is formed.
Identifier: GO:1990386
Parent terms: is a cleavage furrow ingression; is a mitotic cytokinetic process
